Term: mitochondrial complex I deficiency
Species: Homo sapiens
Database: DISEASES (Jensen lab), knowledge channel; confidence from 1 to 5
Description: A mitochondrial metabolism disease characterized by a wide range of manifestations including marked and often fatal lactic acidosis, cardiomyopathy, leukoencephalopathy, pure myopathy and hepatopathy with tubulopathy. Among the numerous clinical phenotypes observed are Leigh syndrome, Leber hereditary optic neuropathy and MELAS syndrome. It can have material basis in mutations in multiple different genes, both nuclear-encoded and mitochondrial-encoded.
Identifier: DOID:0060536
Synonyms: deficiency of mitochondrial NADH dehydrogenase component of complex I; isolated mitochondrial respiratory chain complex I deficiency; isolated NADH-coenzyme Q reductase deficiency; isolated NADH-CoQ reductase deficiency; isolated NADH-ubiquinone reductase deficiency; mitochondrial oxidative phosphorylation disorder
Parent terms: is a mitochondrial metabolism disease
Child terms with annotated genes: nuclear type mitochondrial complex I deficiency (1)

Genes annotated directly: confidence 5, MedlinePlus (42):
- NDUFA9 (NADH:ubiquinone oxidoreductase subunit A9)
- NDUFS7 (NADH:ubiquinone oxidoreductase core subunit S7)
- TMEM126B (transmembrane protein 126B)
- NDUFA11 (NADH:ubiquinone oxidoreductase subunit A11)
- ACAD9 (acyl-CoA dehydrogenase family member 9)
- NDUFAF2 (NADH:ubiquinone oxidoreductase complex assembly factor 2)
- MT-ND6 (mitochondrially encoded NADH dehydrogenase 6)
- NDUFB10 (NADH:ubiquinone oxidoreductase subunit B10)
- NDUFB9 (NADH:ubiquinone oxidoreductase subunit B9)
- NDUFV1 (NADH:ubiquinone oxidoreductase core subunit V1)
- NDUFS3 (NADH:ubiquinone oxidoreductase core subunit S3)
- ELAC2 (elaC ribonuclease Z 2)
- MT-ND2 (mitochondrially encoded NADH dehydrogenase 2)
- MTFMT (mitochondrial methionyl-tRNA formyltransferase)
- MT-ND4L (mitochondrially encoded NADH 4L dehydrogenase)
- NDUFAF3 (NADH:ubiquinone oxidoreductase complex assembly factor 3)
- NDUFA13 (NADH:ubiquinone oxidoreductase subunit A13)
- NDUFS1 (NADH:ubiquinone oxidoreductase core subunit S1)
- MT-ND1 (mitochondrially encoded NADH dehydrogenase 1)
- NDUFA2 (NADH:ubiquinone oxidoreductase subunit A2)
- MT-ND5 (mitochondrially encoded NADH dehydrogenase 5)
- TIMMDC1 (translocase of inner mitochondrial membrane domain containing 1)
- NUBPL (NUBP iron-sulfur cluster assembly factor, mitochondrial)
- NDUFAF5 (NADH:ubiquinone oxidoreductase complex assembly factor 5)
- MT-TL1 (mitochondrially encoded tRNA leucine 1 (UUA/G))
- NDUFAF6 (NADH:ubiquinone oxidoreductase complex assembly factor 6)
- NDUFS6 (NADH:ubiquinone oxidoreductase subunit S6)
- NDUFB11 (NADH:ubiquinone oxidoreductase subunit B11)
- NDUFS4 (NADH:ubiquinone oxidoreductase subunit S4)
- MT-ND3 (mitochondrially encoded NADH dehydrogenase 3)
- NDUFAF4 (NADH:ubiquinone oxidoreductase complex assembly factor 4)
- NDUFA12 (NADH:ubiquinone oxidoreductase subunit A12)
- NDUFS2 (NADH:ubiquinone oxidoreductase core subunit S2)
- NDUFAF1 (NADH:ubiquinone oxidoreductase complex assembly factor 1)
- PPA2 (inorganic pyrophosphatase 2)
- NDUFA1 (NADH:ubiquinone oxidoreductase subunit A1)
- FOXRED1 (FAD dependent oxidoreductase domain containing 1)
- MT-ND4 (mitochondrially encoded NADH dehydrogenase 4)
- NDUFA10 (NADH:ubiquinone oxidoreductase subunit A10)
- NDUFB3 (NADH:ubiquinone oxidoreductase subunit B3)
- NDUFV2 (NADH:ubiquinone oxidoreductase core subunit V2)
- NDUFS8 (NADH:ubiquinone oxidoreductase core subunit S8)
